Organism: Homo sapiens
Source: Enrichr library Rummagene transcription factors
Set type: gene sets mined from supplementary tables of open-access papers
Resource: https://rummagene.com/

Genes (54):
ADGRD1 APOO ARFIP1 ATP2C1 BAG1 BLVRA CARD19 CCDC28B CCDC69 COX4I1 CTSL CTSV DDB2 DMRT2 DNAJC18 DUSP3 EBF3 ECSIT ENO3 ENPP5 EPB41L3 FRMD3 GCNT2 GRIA2 HEXIM2
LMO3 MLF1 MROH7 MSRB3 MTX2 NDUFC1 OPN3 PLAG1 PLGRKT POLE POLR1D PON2 PREX2 PSMB7 QTMAN RAB4A RAD54L2 RASSF3 SEC31B SELENOW SHLD1 SKAP2 SSU72 TMEM266 UNC13C
USP54 WDR19 XTBD1 ZNF32

Gene list: PMC6612641-ACEL-18-e12970-s012.xlsx-in Vitro Ns RAPA Grp 1 2 genes-From Data Sheet 3 - The Non RAPA Responsive Gene List From Group 1 TRERF1
Study: PMC6612641
